# glycine/serine biosynthesis

Organism: Homo sapiens
Source: HumanCyc, ConsensusPathDB

Genes (2):
SHMT1, SHMT2
